Testicular Atrophy MP:0003205
Mus musculus, Enrichr library MGI Mammalian Phenotype Level 4 2024

Set type: genes associated with a phenotype
Resource: http://www.informatics.jax.org/

Genes (54):
- Agtpbp1 (ATP/GTP binding protein 1)
- Ar (androgen receptor)
- Brip1 (BRCA1 interacting protein C-terminal helicase 1)
- CCDC169-SOHLH2
- Ccne2 (cyclin E2)
- Cdk2 (cyclin dependent kinase 2)
- Cdkn2a (cyclin dependent kinase inhibitor 2A)
- Cdkn2d (cyclin dependent kinase inhibitor 2D)
- Celsr1 (cadherin, EGF LAG seven-pass G-type receptor 1)
- Cks2 (CDC28 protein kinase regulatory subunit 2)
- CYCTP
- Dcun1d1 (defective in cullin neddylation 1 domain containing 1)
- Ddx4 (DEAD box helicase 4)
- E2f1 (E2F transcription factor 1)
- Esr1 (estrogen receptor 1 (alpha))
- Fancc (Fanconi anemia, complementation group C)
- Gtf2i (general transcription factor II I)
- Hip1 (huntingtin interacting protein 1)
- Hprt1 (hypoxanthine phosphoribosyltransferase 1)
- Kif18a (kinesin family member 18A)
- Kl (klotho)
- Lancl1 (LanC (bacterial lantibiotic synthetase component C)-like 1)
- Lgals3 (lectin, galactose binding, soluble 3)
- Lrat (lecithin-retinol acyltransferase (phosphatidylcholine-retinol-O-acyltransferase))
- Mcm8 (minichromosome maintenance 8 homologous recombination repair factor)
- Mcph1 (microcephaly, primary autosomal recessive 1)
- Pax8 (paired box 8)
- Pcyt1b (phosphate cytidylyltransferase 1, choline, beta isoform)
- Pex7 (peroxisomal biogenesis factor 7)
- Phf13 (PHD finger protein 13)
- Piwil2 (piwi-like RNA-mediated gene silencing 2)
- Polg (polymerase (DNA directed), gamma)
- Prdx4 (peroxiredoxin 4)
- Prokr2 (prokineticin receptor 2)
- Ptdss2 (phosphatidylserine synthase 2)
- Ptp4a2 (protein tyrosine phosphatase 4a2)
- Rad50 (RAD50 double strand break repair protein)
- Rapgef6 (Rap guanine nucleotide exchange factor (GEF) 6)
- Rbm5 (RNA binding motif protein 5)
- Rnf138 (ring finger protein 138)
- Rnf168 (ring finger protein 168)
- Slc26a4 (solute carrier family 26, member 4)
- Smyd4 (SET and MYND domain containing 4)
- Spdya (speedy/RINGO cell cycle regulator family, member A)
- Tdrd12 (tudor domain containing 12)
- Tdrkh (tudor and KH domain containing protein)
- Tert (telomerase reverse transcriptase)
- Tinf2 (Terf1 (TRF1)-interacting nuclear factor 2)
- Ubb (ubiquitin B)
- Wdr48 (WD repeat domain 48)
- Wwox (WW domain-containing oxidoreductase)
- Ythdc2 (YTH domain containing 2)
- Zbtb16 (zinc finger and BTB domain containing 16)
- Zfp42 (zinc finger protein 42)
